EPHB3
Homo sapiens, Harmonizome dataset PhosphoSitePlus Substrates of Kinases

EPH receptor B3. Ephrin receptors and their ligands, the ephrins, mediate numerous developmental processes, particularly in the nervous system. Based on their structures and sequence relationships, ephrins are divided into the ephrin-A (EFNA) class, which are anchored to the membrane by a glycosylphosphatidylinositol linkage, and the ephrin-B (EFNB) class, which are transmembrane proteins. The Eph family of receptors are divided into two groups based on the similarity of their extracellular domain sequences and their affinities for binding ephrin-A and ephrin-B ligands. Ephrin receptors make up the largest subgroup of the receptor tyrosine kinase (RTK) family. This gene encodes a receptor for ephrin-B family members. [provided by RefSeq, Mar 2010] (NCBI Entrez Gene Database, 2049)

Link: http://www.ncbi.nlm.nih.gov/gene/2049
Set type: kinase
Association: substrate-kinase associations from low-throughput or high-throughput phosphoproteomics data
Measurement: association by data aggregation

Genes (1):
EPHB3
